Organism: Homo sapiens
Source: Probes & Drugs

Targets (9):
- ALDH1A1 (aldehyde dehydrogenase 1 family member A1): biochemical pActivity 4.6
- CYP1A2 (cytochrome P450 family 1 subfamily A member 2): biochemical pActivity 4.9
- CYP2C19 (cytochrome P450 family 2 subfamily C member 19): biochemical pActivity 4.5
- CYP2C9 (cytochrome P450 family 2 subfamily C member 9): biochemical pActivity 4.6
- CYP2D6 (cytochrome P450 family 2 subfamily D member 6 (gene/pseudogene)): biochemical pActivity 4.9
- FTL (ferritin light chain): biochemical pActivity 4.6
- HPGD (15-hydroxyprostaglandin dehydrogenase): biochemical pActivity 4.8
- HSD17B10 (hydroxysteroid 17-beta dehydrogenase 10): biochemical pActivity 4.55
- KDM4E (lysine demethylase 4E): biochemical pActivity 4.55

Compound: PD226752
